Organism: Saccharomyces cerevisiae S288C
Source: Alliance of Genome Resources disease annotations
Evidence codes: IEA electronic annotation

Associated genes (1):
- CSC1 (Csc1p): implicated via orthology, IEA based on TMEM63B (Hsa)

Disease: developmental and epileptic encephalopathy 118
A developmental and epileptic encephalopathy that is characterized by early-onset refractory epilepsy, severe global developmental delay usually with absent speech, hypotonia evolving to spastic quadriparesis, nystagmus, cortical visual impairment, and hematologic abnormalities that has material basis in heterozygous mutation in the TMEM63B gene on chromosome 6p21.
Identifier: DOID:0061176
Parent terms: is a autosomal dominant disease; is a developmental and epileptic encephalopathy
